# AUCCUGU

Organism: Mus musculus
Source: miEAA, miRBase Seed family mature

microRNAs (1):
mmu-miR-7237-3p
